GO0031674 i band
Homo sapiens, miEAA, miRWalk GO mature

microRNAs (29):
hsa-miR-1-3p hsa-miR-106b-5p hsa-miR-122-5p hsa-miR-124-3p hsa-miR-125b-5p hsa-miR-1260b hsa-miR-128-3p hsa-miR-1301-3p hsa-miR-181a-5p hsa-miR-181b-5p hsa-miR-192-5p hsa-miR-196b-5p hsa-miR-19a-3p hsa-miR-19b-3p hsa-miR-215-5p hsa-miR-23b-3p hsa-miR-25-3p hsa-miR-26a-5p hsa-miR-26b-5p hsa-miR-27b-3p hsa-miR-32-5p hsa-miR-324-3p hsa-miR-324-5p hsa-miR-335-5p hsa-miR-375-3p
hsa-miR-615-3p hsa-miR-92a-3p hsa-miR-92b-3p hsa-miR-93-5p
